Clathrin subunits
Homo sapiens, HGNC gene groups

Clathrin is a protein that plays a major role in the formation of coated vesicles. Clathrin was first isolated and named by Barbara Pearse in 1976. It forms a triskelion shape composed of three clathrin heavy chains and three light chains. When the triskelia interact they form a polyhedral lattice that surrounds the vesicle. This is how clathrin gets its name, from the Latin clathratus meaning like a lattice. Coat-proteins, like clathrin, are used to build small vesicles in order to transport molecules within cells. The endocytosis and exocytosis of vesicles allows cells to communicate, to transfer nutrients, to import signaling receptors, to mediate an immune response after sampling the extracellular world, and to clean up the cell debris left by tissue inflammation. The endocytic pathway can be hijacked by viruses and other pathogens in order to gain entry to the cell during infection.

Identifier: HGNC group 1647

Members (4):
CLTCL1, CLTA, CLTC, CLTB
